Organism: Schizosaccharomyces pombe
Source: PomBase single-locus phenotype annotations

Genes whose perturbation gives this phenotype (2):
- nem1 (Nem1-Spo7 phosphatase complex catalytic subunit Nem1): nem1delta (deletion, microscopy) PMID:30116786
- trz2 (3'-tRNA-processing endonuclease Trz2): trz2deltaMTS (partial_amino_acid_deletion, Overexpression, microscopy) PMID:30393157

Further genes annotated to more specific terms (12):
ned1, lem2, man1, spo5, pol1, top2, cdc6, ubi4, hhp2, rec11, dlc1, hhp1

Phenotype: normal nuclear morphology
A physical cellular phenotype in which the size, shape, or structure of the nucleus is normal (i.e. indistinguishable from wild type).
Identifier: FYPO:0001673
Parent terms: is a normal subcellular component
Child terms with annotated genes: normal nuclear morphology during vegetative growth (8); normal horsetail nucleus morphology (4)
